Organism: Homo sapiens
Source: MSigDB 2026.2.Hs, GO cellular component

Members (34):
- C3 (complement C3)
- CFH (complement factor H)
- CFI (complement factor I)
- COLEC10 (collectin subfamily member 10)
- COLEC11 (collectin subfamily member 11)
- F10 (coagulation factor X)
- F11 (coagulation factor XI)
- F12 (coagulation factor XII)
- F2 (coagulation factor II, thrombin)
- F3 (coagulation factor III, tissue factor)
- F5 (coagulation factor V)
- F7 (coagulation factor VII)
- F8 (coagulation factor VIII)
- F9 (coagulation factor IX)
- FCN1 (ficolin 1)
- FCN2 (ficolin 2)
- FCN3 (ficolin 3)
- HTRA2 (HtrA serine peptidase 2)
- IMMP1L (inner mitochondrial membrane peptidase subunit 1)
- IMMP2L (inner mitochondrial membrane peptidase subunit 2)
- KLKB1 (kallikrein B1)
- MASP1 (MBL associated serine protease 1)
- MASP2 (MBL associated serine protease 2)
- MBL2 (mannose binding lectin 2)
- PLAU (plasminogen activator, urokinase)
- PLAUR (plasminogen activator, urokinase receptor)
- PROC (protein C, inactivator of coagulation factors Va and VIIIa)
- SEC11A (SEC11 homolog A, signal peptidase complex subunit)
- SEC11B (SEC11 homolog B, signal peptidase complex subunit (pseudogene))
- SEC11C (SEC11 homolog C, signal peptidase complex subunit)
- SPCS1 (signal peptidase complex subunit 1)
- SPCS2 (signal peptidase complex subunit 2)
- SPCS3 (signal peptidase complex subunit 3)
- THBD (thrombomodulin)

Gene list: GOCC_SERINE_TYPE_PEPTIDASE_COMPLEX
serine-type peptidase complex
Exact source: GO:1905286
